Compound: AGK2
Species: Homo sapiens
Database: Probes & Drugs

Targets (4):
- SIRT2 (sirtuin 2): inhibitor; biochemical pActivity 5.14; cellular pActivity 5.54
- MTOR (mechanistic target of rapamycin kinase): cellular pActivity 5.48
- SIRT3 (sirtuin 3): biochemical pActivity 4.04; cellular pActivity 4.28
- SIRT1 (sirtuin 1): biochemical pActivity 4.34; cellular pActivity 4.42
